rhizomelic chondrodysplasia punctata type 3
Rattus norvegicus, Alliance of Genome Resources disease annotations

A rhizomelic chondrodysplasia punctata that has material basis in autosomal recessive inheritance of homozygous or compound heterozygous mutation in the AGPS gene on chromosome 2q31.2.

Identifier: DOID:0110853
Synonyms: AGPS deficiency; AGPS-RELATED CONDITION; alkyldihydroxyacetonephosphate synthase deficiency; alkylglycerone-phosphate synthase deficiency; RCDP3
Parent terms: is a rhizomelic chondrodysplasia punctata
Evidence codes: IEA electronic annotation

Associated genes (1):
- Agps (alkylglycerone phosphate synthase): implicated via orthology, IEA based on AGPS (Hsa), Agps (Mmu)
